Organism: Homo sapiens
Source: Enrichr library GO Biological Process 2026
Set type: genes annotated to a Gene Ontology biological process
Resource: http://www.geneontology.org/

Genes (55):
ABCC8, ALOX5, BMAL1, CCL5, CELA2A, CHD7, CLOCK, CRHBP, EIPR1, ENSA, FFAR2, FFAR3, FGA, FGB, FGG, G6PC2, GCG, GCK, GIP, GIPR, GRP, HADH, HFE, HNF4A, HTR2C,
IFNG, IL1B, IL6, IL6R, IL6ST, ILDR1, INS, KCNA5, KCNJ11, MTNR1B, NEUROD1, NOS2, PASK, PAX8, PER2, PICK1, PPP3CB, RASL10B, RFX3, RFX6, SLC25A22, SLC8B1, SNAP25, SSTR5, STX1A,
SYT7, TFAP2B, TFR2, TNF, UQCC2

Gene list: Regulation of Peptide Hormone Secretion (GO:0090276)
